Organism: Homo sapiens
Source: Probes & Drugs

Targets (5):
- CCNB1 (cyclin B1): biochemical pActivity 5.02
- CCND1 (cyclin D1): biochemical pActivity 7.7
- CDK1 (cyclin dependent kinase 1): biochemical pActivity 5.02
- CDK2 (cyclin dependent kinase 2): biochemical pActivity 5.72
- CDK4 (cyclin dependent kinase 4): biochemical pActivity 7.7

Compound: PD084119
